Organism: Rattus norvegicus
Source: miEAA, GO Annotations mature

microRNAs (2):
- rno-miR-132-3p
- rno-miR-132-5p

microRNA set: negative regulation of prostaglandin biosynthetic process (GO:0031393)
